Organism: Homo sapiens
Source: Enrichr library Orphanet Augmented 2021
Set type: genes associated with a disease
Resource: http://www.orphadata.org/

Genes (101):
- ABHD5 (abhydrolase domain containing 5, lysophosphatidic acid acyltransferase)
- ADIPOR1 (adiponectin receptor 1)
- ADPRM (ADP-ribose/CDP-alcohol diphosphatase, manganese dependent)
- ANAPC13 (anaphase promoting complex subunit 13)
- ARL2BP (ARF like GTPase 2 binding protein)
- ARL6IP5 (ARF like GTPase 6 interacting protein 5)
- ARPC3 (actin related protein 2/3 complex subunit 3)
- ATG4A (autophagy related 4A cysteine peptidase)
- ATP6V0E1 (ATPase H+ transporting V0 subunit e1)
- ATP6V1G1 (ATPase H+ transporting V1 subunit G1)
- BNIP3L (BCL2 interacting protein 3 like)
- BPGM (bisphosphoglycerate mutase)
- C1D (C1D nuclear receptor corepressor)
- C9orf78 (chromosome 9 open reading frame 78)
- CCDC126 (coiled-coil domain containing 126)
- CCDC28A (coiled-coil domain containing 28A)
- CCNDBP1 (cyclin D1 binding protein 1)
- CDC26 (cell division cycle 26)
- CDC42 (cell division cycle 42)
- CHIC2 (cysteine rich hydrophobic domain 2)
- CLP1 (cleavage factor polyribonucleotide kinase subunit 1)
- CNOT8 (CCR4-NOT transcription complex subunit 8)
- COMMD8 (COMM domain containing 8)
- COPS4 (COP9 signalosome subunit 4)
- COQ10B (coenzyme Q10B)
- DAD1 (defender against cell death 1)
- DCAF12 (DDB1 and CUL4 associated factor 12)
- DPH3 (diphthamide biosynthesis 3)
- DYNLT1 (dynein light chain Tctex-type 1)
- EAPP (E2F associated phosphoprotein)
- EIF1B (eukaryotic translation initiation factor 1B)
- FBXO7 (F-box protein 7)
- FBXO8 (F-box protein 8)
- FECH (ferrochelatase)
- GABARAPL2 (GABA type A receptor associated protein like 2)
- GNG10 (G protein subunit gamma 10)
- GOLGA7 (golgin A7)
- GTF2B (general transcription factor IIB)
- HMGN4 (high mobility group nucleosomal binding domain 4)
- HNRNPH2 (heterogeneous nuclear ribonucleoprotein H2)
- IFIT1B (interferon induced protein with tetratricopeptide repeats 1B)
- LSM1 (LSM1 homolog, mRNA degradation associated)
- MAD2L1BP (MAD2L1 binding protein)
- MAT2B (methionine adenosyltransferase 2 non-catalytic beta subunit)
- MED31 (mediator complex subunit 31)
- MKRN1 (makorin ring finger protein 1)
- MMADHC (metabolism of cobalamin associated D)
- MOSPD1 (motile sperm domain containing 1)
- NCK1 (NCK adaptor protein 1)
- NCOA4 (nuclear receptor coactivator 4)
- NOP10 (NOP10 ribonucleoprotein)
- NRBF2 (nuclear receptor binding factor 2)
- OSER1 (oxidative stress responsive serine rich 1)
- OST4 (oligosaccharyltransferase complex subunit 4, non-catalytic)
- PIGC (phosphatidylinositol glycan anchor biosynthesis class C)
- PITHD1 (PITH domain containing 1)
- PLGRKT (plasminogen receptor with a C-terminal lysine)
- PPP2R3C (protein phosphatase 2 regulatory subunit B''gamma)
- PPP6C (protein phosphatase 6 catalytic subunit)
- RAB5A (RAB5A, member RAS oncogene family)
- RAB9A (RAB9A, member RAS oncogene family)
- RAMAC (RNA guanine-7 methyltransferase activating subunit)
- RBM18 (RNA binding motif protein 18)
- RIOK3 (RIO kinase 3)
- RMC1 (regulator of MON1-CCZ1)
- RNF113A (ring finger protein 113A)
- RPA2 (replication protein A2)
- RSU1 (Ras suppressor protein 1)
- SAMTOR (S-adenosylmethionine sensor upstream of mTORC1)
- SDCBP (syndecan binding protein)
- SDF2 (stromal cell derived factor 2)
- SELENOK (selenoprotein K)
- SHLD1 (shieldin complex subunit 1)
- SLC71A1 (solute carrier family 71 member 1)
- SNAPIN (SNAP associated protein)
- SNX3 (sorting nexin 3)
- SNX6 (sorting nexin 6)
- STRADB (STE20 related adaptor beta)
- SVBP (small vasohibin binding protein)
- TAF12 (TATA-box binding protein associated factor 12)
- TANK (TRAF family member associated NFKB activator)
- TBPL1 (TATA-box binding protein like 1)
- THAP1 (THAP domain containing 1)
- TMEM50A (transmembrane protein 50A)
- TMEM60 (transmembrane protein 60)
- TMEM9B (TMEM9 domain family member B)
- TRIM21 (tripartite motif containing 21)
- TSG101 (tumor susceptibility 101)
- UBA3 (ubiquitin like modifier activating enzyme 3)
- UBAP1 (ubiquitin associated protein 1)
- UBE2B (ubiquitin conjugating enzyme E2 B)
- UBE2D1 (ubiquitin conjugating enzyme E2 D1)
- UBE2F (ubiquitin conjugating enzyme E2 F (putative))
- UBLCP1 (ubiquitin like domain containing CTD phosphatase 1)
- UXT (ubiquitously expressed prefoldin like chaperone)
- VAMP7 (vesicle associated membrane protein 7)
- VCF1 (VCP nuclear cofactor family member 1)
- YIPF1 (Yip1 domain family member 1)
- YPEL5 (yippee like 5)
- ZFAND6 (zinc finger AN1-type containing 6)
- ZNF143 (zinc finger protein 143)

Set: Hemolytic anemia due to diphosphoglycerate mutase deficiency ORPHA:714
